Organism: Candida albicans SC5314
Source: Gene Ontology annotations
Aspect: molecular function
Evidence codes: IBA biological aspect of ancestor; ISS sequence or structural similarity

Genes annotated directly (3):
- HGT20 (Hgt20p): enables, IBA
- HGT12 (Hgt12p): enables, ISS PMID:17030998
- HGT18 (Hgt18p): enables, IBA

Further genes annotated to more specific terms (18):
HGT2, HGT5, HGT14, HGT6, HGT16, HGT8, ITR1, HGT4, HGT7, CAALFM_C209280CA, HGT10, CAALFM_C112930CA, HGT19, HGT9, HGT3, HGT17, HGT1, HGT13

GO term: hexose transmembrane transporter activity
Enables the transfer of a hexose sugar, a monosaccharide with 6 carbon atoms, from one side of a membrane to the other.
Identifier: GO:0015149
Parent terms: is a monosaccharide transmembrane transporter activity
Child terms with annotated genes: fructose transmembrane transporter activity (1); hexose:proton symporter activity (1); fucose transmembrane transporter activity (1); mannose transmembrane transporter activity (1); D-glucose transmembrane transporter activity (20)
